Organism: Homo sapiens
Source: Human Phenotype Ontology gene annotations

Genes with this phenotype in their diseases (4):
- ATL1 (atlastin GTPase 1): Hereditary sensory and autonomic neuropathy type 1 (ORPHA:36386, frequent)
- ATL3 (atlastin GTPase 3): Hereditary sensory and autonomic neuropathy type 1 (ORPHA:36386, frequent)
- SPTLC1 (serine palmitoyltransferase long chain base subunit 1): Hereditary sensory and autonomic neuropathy type 1 (ORPHA:36386, frequent)
- SPTLC2 (serine palmitoyltransferase long chain base subunit 2): Hereditary sensory and autonomic neuropathy type 1 (ORPHA:36386, frequent)

Further genes annotated to more specific terms (1):
NTRK1

Phenotype: Trophic changes related to pain
Trophic changes is a term used to describe abnormalities in the area of pain that include primarily wasting away of the skin, tissues, or muscle, thinning of the bones, and changes in how the hair or nails grow, including thickening or thinning of hair or brittle nails.
Identifier: HP:0010834
Synonyms: Trophic changes
Parent terms: is a Abnormality of pain sensation
Child terms with annotated genes: Trophic limb changes (1)
